Organism: Homo sapiens
Source: HGNC gene groups

Members (4):
VPS53, VPS50, VPS52, VPS51

Gene group: Endosome-associated recycling protein (EARP) complex
References: PMID:25799061, PMID:27243003.
Identifier: HGNC group 1423
